# ZNF263-19887448-K562-human

Organism: Homo sapiens
Source: Harmonizome dataset ChEA Transcription Factor Binding Site Profiles
Set type: transcription factor binding site profile
Association: gene-transcription factor binding site profile associations from low-throughput or high-throughput transcription factor functional studies
Measurement: association by data aggregation

Genes (71):
- ACACB (acetyl-CoA carboxylase beta)
- ANKRD9 (ankyrin repeat domain 9)
- APLP2 (amyloid beta precursor like protein 2)
- ASPH (aspartate beta-hydroxylase)
- ATP6V1B1 (ATPase H+ transporting V1 subunit B1)
- BOLA3 (bolA family member 3)
- CACNB3 (calcium voltage-gated channel auxiliary subunit beta 3)
- CAPRIN1 (cell cycle associated protein 1)
- CDK6 (cyclin dependent kinase 6)
- CGGBP1 (CGG triplet repeat binding protein 1)
- CSAD (cysteine sulfinic acid decarboxylase)
- CYB561 (cytochrome b561)
- DGCR6 (DiGeorge syndrome critical region gene 6)
- DHRS2 (dehydrogenase/reductase 2)
- DNAJB6 (DnaJ heat shock protein family (Hsp40) member B6)
- DUSP5 (dual specificity phosphatase 5)
- DYNLT1 (dynein light chain Tctex-type 1)
- EBI3 (Epstein-Barr virus induced 3)
- EID2 (EP300 interacting inhibitor of differentiation 2)
- EIF2S2 (eukaryotic translation initiation factor 2 subunit beta)
- ELAC2 (elaC ribonuclease Z 2)
- ELAPOR1 (endosome-lysosome associated apoptosis and autophagy regulator 1)
- ENG (endoglin)
- FAM234A (family with sequence similarity 234 member A)
- FOXA1 (forkhead box A1)
- GDF15 (growth differentiation factor 15)
- GPBP1L1 (GC-rich promoter binding protein 1 like 1)
- GPER1 (G protein-coupled estrogen receptor 1)
- H3-3B (H3.3 histone B)
- HACL1 (2-hydroxyacyl-CoA lyase 1)
- IL27RA (interleukin 27 receptor subunit alpha)
- ITGB4 (integrin subunit beta 4)
- ITPKA (inositol-trisphosphate 3-kinase A)
- KIF1B (kinesin family member 1B)
- KLF4 (KLF transcription factor 4)
- KRT10 (keratin 10)
- LAMA1 (laminin subunit alpha 1)
- LAMA5 (laminin subunit alpha 5)
- LMBR1 (limb development membrane protein 1)
- METTL5 (methyltransferase 5, N6-adenosine)
- MKRN1 (makorin ring finger protein 1)
- MRPL36 (mitochondrial ribosomal protein L36)
- MYL5 (myosin light chain 5)
- MYOM1 (myomesin 1)
- NFIX (nuclear factor I X)
- OAF (out at first homolog)
- PCNX1 (pecanex 1)
- PCSK9 (proprotein convertase subtilisin/kexin type 9)
- PLAAT3 (phospholipase A and acyltransferase 3)
- PLCD3 (phospholipase C delta 3)
- PMP22 (peripheral myelin protein 22)
- PMS2P3 (PMS1 homolog 2, mismatch repair system component pseudogene 3)
- POP7 (POP7 ribonuclease P/MRP subunit)
- PPIH (peptidylprolyl isomerase H)
- PRSS21 (serine protease 21)
- PTPRF (protein tyrosine phosphatase receptor type F)
- PURB (purine rich element binding protein B)
- RALY (RALY heterogeneous nuclear ribonucleoprotein)
- RBM15 (RNA binding motif protein 15)
- RGS10 (regulator of G protein signaling 10)
- SCAMP1 (secretory carrier membrane protein 1)
- SIPA1 (signal-induced proliferation-associated 1)
- SLC3A2 (solute carrier family 3 member 2)
- SLC7A5 (solute carrier family 7 member 5)
- SNAPC2 (small nuclear RNA activating complex polypeptide 2)
- SQLE (squalene epoxidase)
- SUPT3H (SPT3 homolog, SAGA and STAGA complex component)
- TFRC (transferrin receptor)
- TRAK1 (trafficking kinesin protein 1)
- TXLNA (taxilin alpha)
- WDR54 (WD repeat domain 54)

Study: PMID:19887448
